CAND2 (Homo sapiens): relations recorded in curated interaction databases

CAND2 interacts with ADORA3 (IntAct/BioGRID) [PMID 26186194, 28514442]; ALDH3A2 (IntAct/BioGRID) [PMID 26186194, 28514442, 33961781]; ARHGAP36 (IntAct/BioGRID) [PMID 28514442]; BAP1 (BioGRID) [PMID 35446349]; BCL2L14 (IntAct/BioGRID) [PMID 30833792]; BSG (IntAct/BioGRID) [PMID 26186194, 28514442]; BTNL9 (BioGRID) [PMID 33961781]; C5AR1 (BioGRID) [PMID 33961781]; CA9 (BioGRID) [PMID 23181366]; CCNF (BioGRID) [PMID 36114006]; CD244 (IntAct/BioGRID) [PMID 26186194, 28514442, 33961781]; CD83 (BioGRID) [PMID 33961781]; CHRM3 (IntAct/BioGRID) [PMID 28514442]; CHRM4 (IntAct/BioGRID) [PMID 28514442, 33961781]; CIDEB (IntAct/BioGRID) [PMID 32296183]; CLEC16A (BioGRID) [PMID 36538041]; CNOT3 (BioGRID/HPRD) [PMID 12207886]; COPS5 (BioGRID) [PMID 31950832]; CUL1 (BioGRID) [PMID 21169563, 23951410, 29103612, 29499133]; CUL3 (BioGRID) [PMID 34878901, 35563538]; CXCR4 (BioGRID) [PMID 33961781]; DDRGK1 (BioGRID) [PMID 32807901]; DLK2 (BioGRID) [PMID 33961781]; DNAJB6 (IntAct/BioGRID) [PMID 23414517]; DNAJC1 (BioGRID) [PMID 33957083].
CAND2 interacts with DNAJC15 (BioGRID) [PMID 33957083]; DRG1 (BioGRID) [PMID 26344197]; EFNB1 (BioGRID) [PMID 33961781]; EFNB2 (IntAct/BioGRID) [PMID 26186194, 28514442, 33961781]; EGFR (IntAct/BioGRID) [PMID 25754235, 35384245]; EPHA1 (IntAct/BioGRID) [PMID 28514442, 33961781]; FAM174A (IntAct/BioGRID) [PMID 28514442]; FAM234A (BioGRID) [PMID 33961781]; FHL2 (IntAct/BioGRID) [PMID 32296183]; FZD10 (IntAct/BioGRID) [PMID 28514442]; GLP1R (BioGRID) [PMID 23864651]; GPR17 (BioGRID) [PMID 33961781]; GPR182 (BioGRID) [PMID 33961781]; GRK5 (BioGRID) [PMID 22952844]; HTR2C (IntAct/BioGRID) [PMID 28514442, 33961781]; HTR6 (BioGRID) [PMID 23027611]; LMBR1L (BioGRID) [PMID 31073040]; LPAR4 (IntAct/BioGRID) [PMID 28514442, 33961781]; MLNR (BioGRID) [PMID 33961781]; NAA15 (BioGRID) [PMID 26344197]; NPTN (BioGRID) [PMID 33961781]; NPY2R (IntAct/BioGRID) [PMID 28514442, 33961781]; OPALIN (BioGRID) [PMID 33961781]; OVOL2 (BioGRID) [PMID 35896951]; P2RY10 (BioGRID) [PMID 33961781].
CAND2 interacts with P2RY6 (IntAct/BioGRID) [PMID 30833792]; PLEKHA4 (BioGRID) [PMID 31091453]; PSMA6 (BioGRID) [PMID 26344197]; PTGER3 (IntAct/BioGRID) [PMID 26186194, 28514442, 33961781]; PTPRH (BioGRID) [PMID 28675297]; PTPRN (BioGRID) [PMID 27432908]; RBX1 (BioGRID) [PMID 29499133, 30349055]; S100A6 (BioGRID) [PMID 33961781]; SCN2B (IntAct/BioGRID) [PMID 26186194, 28514442, 33961781]; SDC2 (IntAct/BioGRID) [PMID 28514442, 33961781]; SDC3 (BioGRID) [PMID 28675297]; SEC62 (BioGRID) [PMID 33961781]; SEMA4C (BioGRID) [PMID 33961781]; SIGLECL1 (IntAct/BioGRID) [PMID 28514442, 33961781]; SLAMF9 (BioGRID) [PMID 33961781]; SLC15A3 (IntAct/BioGRID) [PMID 30833792]; STOM (IntAct/BioGRID) [PMID 27173435]; SYP (IntAct/BioGRID) [PMID 32296183]; TACSTD2 (BioGRID) [PMID 33961781]; TBP (HPRD) [PMID 10441524]; TEX101 (IntAct/BioGRID) [PMID 30097533]; TMEM108 (IntAct/BioGRID) [PMID 28514442]; TMIGD3 (IntAct/BioGRID) [PMID 26186194, 28514442]; TNFSF13B (IntAct/BioGRID) [PMID 26186194, 28514442, 33961781]; TPTE (IntAct/BioGRID) [PMID 27432908, 28330616].
CAND2 interacts with TPTE2 (BioGRID) [PMID 28675297]; TRIM28 (BioGRID) [PMID 29955894]; TRIM67 (BioGRID) [PMID 36215168]; UBE2D1 (BioGRID) [PMID 11278995]; UBE3C (BioGRID/HPRD) [PMID 12692129]; UNC93B1 (IntAct/BioGRID) [PMID 30833792]; VTI1B (IntAct/BioGRID) [PMID 26186194, 28514442].